ZNF462 (zinc finger protein 462)
Homo sapiens, ChEA3, ARCHS4 co-expression library

Content: the 300 genes whose expression follows the factor's most closely across public RNA-seq samples

Co-expressed genes (300):
LRRN1, MEGF11, TNR, SCD5, BCAN, KAT7, NLGN3, FGF8, CHD7, CECR2, DPP6, MAGED4B, NCAM1, FXYD6, ATCAY, ZNF532, ACVR2B, ARHGEF26, ANK3, FZD3, NAV1, CPEB1, ZNF608, SPATA17, EPN2,
MARCKSL1, NREP, AUTS2, SEMA6A, NOVA1, DLL3, SALL2, SYT11, OLIG1, NLGN4X, ANXA11, PDZD2, SOX2, TUBA1A, PCDHGC3, GPR17, OAZ1, LRP6, GABRB3, TAGLN2, PCDH15, EEF1A1P31, GALNT13, NKAIN4, CRB1,
CYBA, MAGI1, CRMP1, ZDHHC22, TUBB2B, KIAA1549, MYT1, ISY1-RAB43, PLPPR1, SCRG1, KIAA1958, ZNF423, WSCD1, CDH2, XKR4, CSK, ABI2, PPP6R1, SRGAP1, ARPC1B, GPR37L1, WDR1, MYEF2, ELF4, STOX2,
RNFT2, CBX5, DNER, TMSB15A, ATAT1, FNBP1L, KIF1B, TRIM71, CA10, APH1A, EHD3, RCN2, MSN, TLN1, VCAN, ZNF738, MAGED4, MTSS1, GPRC5B, TRO, ANKS1B, EFR3B, APOD, ADGRL3, DRAXIN,
MLLT11, CAPZB, HCLS1, EFHD2, GRK2, VANGL2, STAT6, RAB5C, SLC22A17, MAP2, PFN1, KLHL7, CADM1, MOGS, MGAT1, TSPYL4, NPAS3, PBX1, CSRNP3, GJC1, TNRC6B, RAB35, GSTA4, RBFOX2, LAPTM5,
OGFR, SUN2, MARK1, LCP1, MAGI2, RND2, MPDZ, BEX1, SDF4, NOVA2, ZBTB20, ASTN1, TCF7L1, CLIC1, SOX11, CACHD1, EHBP1L1, ARPC4, TGFB1, TTC3, ZFHX4, FEZ1, DNM2, PPP1R9A, NUCB1,
SZRD1, SPOCK1, LIN28A, RPS6KA1, POU2F1, RAC2, KLHL23, ARAP1, CEP89, INPP5F, SDC3, SALL1, GRK6, CTNNA2, ACTR2, WIPF1, FAT3, TCIRG1, PTK2B, P4HB, PCDHB1, MYH10, WNK3, ZNF292, TJP1,
CDR1, MAP1B, FBRS, ZBTB7B, HLA-E, LRP10, PTPRD, DSCAM, IL17RD, PTCH1, CD53, VAMP8, TSPAN3, TRIM25, DOCK2, SALL4, BPTF, PRR13, FAM124A, KCNJ10, KLF13, DPYSL5, STXBP2, PTPN6, EMP3,
HLA-A, CSMD2, PSIP1, TMC6, BAZ2B, RAB1B, CTDSP1, SOX8, PGAP1, FLII, CACNG5, SMARCD2, SOX6, PPP1R18, IMPDH1, PPP1R9B, RUFY3, BCAP31, GNB2, VASP, PAK3, TNKS, SDK2, ALDH7A1, ARHGAP30,
ARHGAP45, ZNF688, MYL12A, TMED9, S100A11, LMAN2, EML3, SH3BP1, CYTH1, PRRT2, RAD54L2, MAN2B1, HDAC1, DNMT3A, TAP2, KHNYN, PTPRG, TWF2, SCHIP1, TGFBR2, MBNL1, PKN1, ARHGAP4, HIP1, XPR1,
CSRP2, TYK2, ARHGEF1, DPYSL4, DPPA4, TTLL5, TMEM259, RNF150, ADGRE5, MAGED1, GPM6B, ZBTB8B, ARNT2, RHOG, HUNK, SYNGR2, TNIP1, ZNF618, TRABD, GLB1L3, TNFRSF14, PIAS2, ZDHHC5, LRRC59, ANXA6,
IRAK1, CPT1C, S100B, BCL9, RPS6KA4, FERMT3, FURIN, PCDHGB6, JAKMIP2, FOXG1, RPL29, EEF1D, CAPNS1, RIC8B, ST8SIA2, GPSM3, HNRNPA1P40, TLE5, PHF21B, FAM110B, TMBIM1, LGALS9, CNTNAP2, CLASP2, TENM4
